oxidoreductase activity, acting on single donors with incorporation of molecular oxygen
Homo sapiens, Harmonizome dataset GO Molecular Function Annotations

Catalysis of an oxidation-reduction (redox) reaction in which hydrogen or electrons are transferred from one donor, and molecular oxygen is incorporated into a donor. (Gene Ontology, GO_0016701)

Link: http://amigo.geneontology.org/amigo/term/GO:0016701
Set type: molecular function
Association: gene-molecular function associations from curated gene annotations
Measurement: association by literature curation

Genes (26):
- ALOX5 (arachidonate 5-lipoxygenase)
- ALOX15B (arachidonate 15-lipoxygenase type B)
- CDO1 (cysteine dioxygenase type 1)
- PIR (pirin)
- HPD (4-hydroxyphenylpyruvate dioxygenase)
- ADI1 (acireductone dioxygenase 1)
- HGD (homogentisate 1,2-dioxygenase)
- BCO2 (beta-carotene oxygenase 2)
- HAAO (3-hydroxyanthranilate 3,4-dioxygenase)
- BCO1 (beta-carotene oxygenase 1)
- ADO (2-aminoethanethiol dioxygenase)
- HPDL (4-hydroxyphenylpyruvate dioxygenase like)
- ALOX12 (arachidonate 12-lipoxygenase, 12S type)
- TDO2 (tryptophan 2,3-dioxygenase)
- P4HA3 (prolyl 4-hydroxylase subunit alpha 3)
- ETHE1 (ETHE1 persulfide dioxygenase)
- MIOX (myo-inositol oxygenase)
- ALOX15 (arachidonate 15-lipoxygenase)
- ALOX12B (arachidonate 12-lipoxygenase, 12R type)
- IDO1 (indoleamine 2,3-dioxygenase 1)
- P4HA2 (prolyl 4-hydroxylase subunit alpha 2)
- IDO2 (indoleamine 2,3-dioxygenase 2)
- TMLHE (trimethyllysine hydroxylase, epsilon)
- PTGS2 (prostaglandin-endoperoxide synthase 2)
- P4HA1 (prolyl 4-hydroxylase subunit alpha 1)
- ALOXE3 (arachidonate epidermal lipoxygenase 3)
